# protein localization to kinetochore involved in kinetochore assembly

Organism: Rattus norvegicus
Source: Gene Ontology annotations
Aspect: biological process
Evidence codes: IBA biological aspect of ancestor

Any protein localization to kinetochore that is involved in kinetochore assembly.

Genes annotated directly (1):
- Kntc1 (kinetochore associated 1): involved in, IBA

Identifier: GO:1903394
Synonyms: protein localisation to kinetochore involved in kinetochore assembly
Parent terms: is a protein localization to kinetochore; part of kinetochore assembly
